Organism: Xenopus laevis
Source: Alliance of Genome Resources disease annotations
Evidence codes: IEA electronic annotation

Associated genes (5):
- apoe.S (apolipoprotein E S homeolog): implicated via orthology, IEA based on APOE (Hsa)
- apob.L (apolipoprotein B L homeolog): implicated via orthology, IEA based on APOB (Hsa)
- apoe.L (apolipoprotein E L homeolog): implicated via orthology, IEA based on APOE (Hsa)
- tjp1.S (tight junction protein 1 S homeolog): marker via orthology, IEA based on TJP1 (Hsa)
- apob.S (apolipoprotein B S homeolog): implicated via orthology, IEA based on APOB (Hsa)

Further genes annotated to more specific terms (153):
abcc2.L, adrb2.L, adrb2.S, alb.L, alb.S, alox5.L, alox5.S, anxa2.L, anxa2.S, apc.L, apc.S, apoa1.L, apoa1.S, arid1a.L, arid1a.S, atg101.L, atg101.S, bap1.L, bap1.S, becn1.L, braf.L, braf.S, cycs.L, cycs.S, ezh2.L,
ezh2.S, fas.S, faslg.L, faslg.S, fgf2.L, fgf2.S, fscn1.L, fscn1.S, fut1.L, fut1.S, fut2.L, fut2.S, gata6.L, gata6.S, gnas.L, gnas.S, gstm1.S, gstp1.L, hdac6.L, hgf.L, hgf.S, hsp90aa1.L, hsp90ab1.L, hsp90ab1.S, idh1.L,
idh1.S, idh2.L, idh2.S, il1r2.L, il4r.L, il4r.S, il6.L, il6.S, ins.L, ins.S, kit.L, kit.S, kmt2c.L, kmt2c.S, krasl.L, krasl.S, lrp1b.L, lrp1b.S, mdm2.L, mdm2.S, met.L, met.S, mgmt.L, mgmt.S, mki67.L,
mki67.S, mmp2.S, mmp9.2.L, mmp9.2.S, mmp9.S, mthfr.L, mthfr.S, muc2.L, muc4.L, muc4.S, muc5ac.L, muc5ac.S, muc6.L, ncam1.L, ncam1.S, nos2.L, nos2.S, notch1.L, notch1.S, ogg1.L, osbp2.L, osbp2.S, panx2.L, panx2.S, pawr.L,
pawr.S, pbrm1.L, pir.L, ppia.L, ppia.S, ppp3ca.L, ppp3ca.S, prex2.L, prex2.S, prss2.L, prss56.L, prss56.S, pten.L, pten.S, ptgs2.L, ptgs2.S, rac1.L, rassf8.L, rassf8.S, rnf43.L, rnf43.S, runx1.L, runx1.S, runx3.L, runx3.S,
slc4a4.L, slc4a4.S, slc60a1.L, slc60a1.S, slc7a5.L, slc7a5.S, smad10.L, smad10.S, smad4.L, smad4.S, socs3.L, socs3.S, socs3l.L, socs3l.S, sox2.L, sox2.S, tep1.L, tgfb1.L, tgfb1.S, thbs1.L, thbs1.S, ttr.L, ttr.S, wdhd1.L, wnt9a.L,
wnt9a.S, xpo1.L, xpo1.S

Disease: bile duct cancer
A biliary tract cancer that is located in the bile duct.
Identifier: DOID:4606
Synonyms: bile duct cancers; bile duct tumor; Ca extrahepatic bile ducts; cancer of bile duct; cancer of the bile duct; malignant neoplasm of the extrahepatic bile duct
Parent terms: is a biliary tract cancer; is a Bile Duct Neoplasms
Child terms with annotated genes: bile duct carcinoma (153)
